DNA damage checkpoint (GO:0000077)
Drosophila melanogaster, FlyEnrichr library GO Biological Process GeneRIF

Set type: genes linked to the term through PubMed papers that mention both

Genes (13):
Mcm10 Su(var)205 Kdm4A Slbp p53 Set8 mei-41 aub eIF1A lok spn-B 192347 grk
